megaconial type congenital muscular dystrophy
Homo sapiens, Rat Genome Database disease ontology annotations

A congenital muscular dystrophy characterized by autosomal recessive inheritance of early-onset muscle wasting and intellectual disability with enlarged mitochondria that are more prevalent towards the periphery of the fibers that has material basis in homozygous or compound heterozygous mutation in the CHKB gene on chromosome 22q13.

Identifier: DOID:0110632
Synonyms: congenital megaconial myopathy; congenital muscular dystrophy due to phosphatidylcholine biosynthesis defect; congenital muscular dystrophy with mitochondrial structural abnormalities; MDCMC; megaconial congenital muscular dystrophy
Parent terms: is a congenital muscular dystrophy; is a autosomal recessive disease
Evidence codes: EXP inferred from experiment; IAGP association of genotype and phenotype; ISS sequence or structural similarity

Genes annotated directly (1):
- CHKB (choline kinase beta): EXP from CTD; IAGP from OMIM; IAGP from ClinVar PMID:21665002; 2 more
